# high-affinity iron permease complex

Organism: Candida dubliniensis CD36
Source: Gene Ontology annotations
Aspect: cellular component
Evidence codes: IEA electronic annotation

A protein complex composed of a multicopper ferroxidase that oxidizes Fe(II) to Fe(III), and a ferric iron permease that transports the produced Fe(III) into the cell. In high-affinity transport the transporter is able to bind the solute even if it is only present at very low concentrations.

Genes annotated directly (3):
- FTH2 (Fth2p): part of, IEA
- FTH1 (Fth1p): part of, IEA
- FTR2 (Ftr2p): part of, IEA

Identifier: GO:0033573
Synonyms: high affinity iron permease complex
Parent terms: is a plasma membrane protein complex; is a transmembrane transporter complex; is a ferroxidase complex
